Organism: Mus musculus
Source: Alliance of Genome Resources disease annotations
Evidence codes: IEA electronic annotation

Associated genes (4):
- Hnrnpa1 (heterogeneous nuclear ribonucleoprotein A1): implicated via orthology, IEA based on HNRNPA1 (Hsa)
- Hnrnpab (heterogeneous nuclear ribonucleoprotein A/B): implicated via orthology, IEA based on HRP1 (Sce)
- Msi1 (musashi RNA-binding protein 1): implicated via orthology, IEA based on HRP1 (Sce)
- Msi2 (musashi RNA-binding protein 2): implicated via orthology, IEA based on HRP1 (Sce)

Disease: inclusion body myopathy with early-onset Paget disease of bone with or without frontotemporal dementia 3
An inclusion body myopathy with Paget disease of bone and frontotemporal dementia that has material basis in heterozygous mutation in the HNRNPA1 gene on chromosome 12q13.13.
Identifier: DOID:0111386
Synonyms: IBMPFD3; inclusion body myopathy with early-onset Paget disease with or without frontotemporal dementia 3; MSP3; multisystem proteinopathy 3
Parent terms: is a autosomal dominant disease; is a inclusion body myopathy with Paget disease of bone and frontotemporal dementia
